Organism: Homo sapiens
Source: MSigDB 2026.2.Hs, Human Phenotype Ontology

Members (131):
- SPINK5 (serine peptidase inhibitor Kazal type 5)
- SNORD116-1 (small nucleolar RNA, C/D box 116-1)
- NKX2-5 (NK2 homeobox 5)
- SMO (smoothened, frizzled class receptor)
- TOM1 (target of myb1 membrane trafficking protein)
- IL2RA (interleukin 2 receptor subunit alpha)
- VPS33B (VPS33B late endosome and lysosome associated)
- FGFR1 (fibroblast growth factor receptor 1)
- AAAS (aladin WD repeat nucleoporin)
- SETBP1 (SET binding protein 1)
- SP110 (SP110 nuclear body protein)
- DNAJC30 (DnaJ heat shock protein family (Hsp40) member C30)
- TBL2 (transducin beta like 2)
- MKRN3 (makorin ring finger protein 3)
- MAP2K1 (mitogen-activated protein kinase kinase 1)
- PYGL (glycogen phosphorylase L)
- BAZ1B (bromodomain adjacent to zinc finger domain 1B)
- CTNS (cystinosin, lysosomal cystine transporter)
- SNORD115-1 (small nucleolar RNA, C/D box 115-1)
- DYRK1A (dual specificity tyrosine phosphorylation regulated kinase 1A)
- FDFT1 (farnesyl-diphosphate farnesyltransferase 1)
- KIF15 (kinesin family member 15)
- DIAPH1 (diaphanous related formin 1)
- MLXIPL (MLX interacting protein like)
- ABCC6 (ATP binding cassette subfamily C member 6)
- YARS1 (tyrosyl-tRNA synthetase 1)
- SLC35A2 (solute carrier family 35 member A2)
- NPAP1 (nuclear pore associated protein 1)
- SLC16A2 (solute carrier family 16 member 2)
- VIPAS39 (VPS33B interacting protein, apical-basolateral polarity regulator, spe-39 homolog)
- CLIP2 (CAP-Gly domain containing linker protein 2)
- TGFB3 (transforming growth factor beta 3)
- CSF2RB (colony stimulating factor 2 receptor subunit beta)
- ITCH (itchy E3 ubiquitin protein ligase)
- HERC2 (HECT and RLD domain containing E3 ubiquitin protein ligase 2)
- PUS3 (pseudouridine synthase 3)
- VPS13B (vacuolar protein sorting 13 homolog B)
- PTPN11 (protein tyrosine phosphatase non-receptor type 11)
- METTL27 (methyltransferase like 27)
- ERBB2 (erb-b2 receptor tyrosine kinase 2)
- SLC30A9 (solute carrier family 30 member 9)
- ELN (elastin)
- RFC2 (replication factor C subunit 2)
- SCNN1G (sodium channel epithelial 1 subunit gamma)
- COG4 (component of oligomeric golgi complex 4)
- POLA1 (DNA polymerase alpha 1, catalytic subunit)
- CRELD1 (CRELD disulfide isomerase 1)
- SLC39A8 (solute carrier family 39 member 8)
- SCNN1B (sodium channel epithelial 1 subunit beta)
- ECE1 (endothelin converting enzyme 1)
- SMPD1 (sphingomyelin phosphodiesterase 1)
- SREBF1 (sterol regulatory element binding transcription factor 1)
- HPDL (4-hydroxyphenylpyruvate dioxygenase like)
- JAK3 (Janus kinase 3)
- BRAF (B-Raf proto-oncogene, serine/threonine kinase)
- SPOP (speckle type BTB/POZ protein)
- UNC80 (unc-80 subunit of NALCN channel complex)
- MAGEL2 (MAGE family member L2)
- HADHA (hydroxyacyl-CoA dehydrogenase trifunctional multienzyme complex subunit alpha)
- NRTN (neurturin)
- OXCT1 (3-oxoacid CoA-transferase 1)
- SEMA3C (semaphorin 3C)
- ABCD1 (ATP binding cassette subfamily D member 1)
- IL1RN (interleukin 1 receptor antagonist)
- CSF2RA (colony stimulating factor 2 receptor subunit alpha)
- LTC4S (leukotriene C4 synthase)
- TKFC (triokinase and FMN cyclase)
- BPTF (bromodomain PHD finger transcription factor)
- EIF4H (eukaryotic translation initiation factor 4H)
- TINF2 (TERF1 interacting nuclear factor 2)
- GTF2I (general transcription factor IIi)
- SLC25A13 (solute carrier family 25 member 13)
- MTO1 (mitochondrial tRNA translation optimization 1)
- ATP7A (ATPase copper transporting alpha)
- COPB2 (coat protein complex I subunit beta 2)
- LIMK1 (LIM domain kinase 1)
- RET (ret proto-oncogene)
- GDNF (glial cell derived neurotrophic factor)
- MCCC2 (methylcrotonyl-CoA carboxylase subunit 2)
- EDN3 (endothelin 3)
- PSMD12 (proteasome 26S subunit, non-ATPase 12)
- GTF2IRD2 (GTF2I repeat domain containing 2)
- TRAPPC11 (trafficking protein particle complex subunit 11)
- STAT5B (signal transducer and activator of transcription 5B)
- GMPPA (GDP-mannose pyrophosphorylase A)
- ERCC1 (ERCC excision repair 1, endonuclease non-catalytic subunit)
- HRAS (HRas proto-oncogene, GTPase)
- COX5A (cytochrome c oxidase subunit 5A)
- STX1A (syntaxin 1A)
- PWRN1 (Prader-Willi region non-protein coding RNA 1)
- ERBB3 (erb-b2 receptor tyrosine kinase 3)
- NCF1 (neutrophil cytosolic factor 1)
- SCNN1A (sodium channel epithelial 1 subunit alpha)
- SERAC1 (serine active site containing 1)
- MCCC1 (methylcrotonyl-CoA carboxylase subunit 1)
- NFU1 (NFU1 iron-sulfur cluster scaffold)
- EDNRB (endothelin receptor type B)
- NSMCE3 (NSE3 component of SMC5/6 complex)
- HBB (hemoglobin subunit beta)
- TMEM270 (transmembrane protein 270)
- SEMA3D (semaphorin 3D)
- SETD2 (SET domain containing 2, histone lysine methyltransferase)
- VPS37D (VPS37D subunit of ESCRT-I)
- BUD23 (BUD23 rRNA methyltransferase and ribosome maturation factor)
- CARS1 (cysteinyl-tRNA synthetase 1)
- FKBP6 (FKBP prolyl isomerase family member 6 (inactive))
- RAC2 (Rac family small GTPase 2)
- ACADSB (acyl-CoA dehydrogenase short/branched chain)
- GTF2IRD1 (GTF2I repeat domain containing 1)
- COG1 (component of oligomeric golgi complex 1)
- KRAS (KRas proto-oncogene, GTPase)
- FH (fumarate hydratase)
- PSAT1 (phosphoserine aminotransferase 1)
- MAP2K2 (mitogen-activated protein kinase kinase 2)
- RAI1 (retinoic acid induced 1)
- OTULIN (OTU deubiquitinase with linear linkage specificity)
- FIG4 (FIG4 phosphoinositide 5-phosphatase)
- CD96 (CD96 molecule)
- RECQL4 (RecQ like helicase 4)
- MYOD1 (myogenic differentiation 1)
- PWAR1 (Prader Willi/Angelman region RNA 1)
- NSD1 (nuclear receptor binding SET domain protein 1)
- MVK (mevalonate kinase)
- FOXP3 (forkhead box P3)
- SERPINA1 (serpin family A member 1)
- FOXP1 (forkhead box P1)
- ENPP1 (ectonucleotide pyrophosphatase/phosphodiesterase 1)
- HADHB (hydroxyacyl-CoA dehydrogenase trifunctional multienzyme complex subunit beta)
- NR0B1 (nuclear receptor subfamily 0 group B member 1)
- SON (SON DNA and RNA binding protein)
- COXFA4 (cytochrome c oxidase associated subunit FA4)

Set: HP_FAILURE_TO_THRIVE_IN_INFANCY
Failure to thrive in infancy
Exact source: HP:0001531
